Organism: Caenorhabditis elegans
Source: Alliance of Genome Resources disease annotations
Evidence codes: IEA electronic annotation

Associated genes (1):
- dyn-1 (Dynamin): implicated via orthology, IEA based on DNM2 (Hsa)

Disease: lethal congenital contracture syndrome 5
A lethal congenital contracture syndrome characterized by decreased fetal movements, joint contractures, hypotonia, skeletal abnormalities with thin bones, and brain and retinal hemorrhages that has material basis in homozygous mutation in the DNM2 gene on chromosome 19p13.
Identifier: DOID:0061261
Synonyms: FETAL AKINESIA-CEREBRAL AND RETINAL HEMORRHAGE SYNDROME; LCCS5; lethal centronuclear myopathy, autosomal recessive
Parent terms: is a lethal congenital contracture syndrome
